Organism: Candida tropicalis MYA-3404
Source: Gene Ontology annotations
Aspect: cellular component
Evidence codes: IEA electronic annotation

Genes annotated directly (1):
- RFC1: part of, IEA

GO term: DNA replication factor C complex
A complex that loads the DNA polymerase processivity factor proliferating cell nuclear antigen (PCNA) onto DNA, thereby permitting processive DNA synthesis catalyzed by DNA polymerase. In eukaryotes the complex consists of five polypeptides.
Identifier: GO:0005663
Synonyms: activator 1 complex; RFC complex
Parent terms: is a protein-containing complex; part of replication fork
